# cyclic nucleotide biosynthetic process (GO:0009190)

Organism: Drosophila melanogaster
Source: FlyEnrichr library GO Biological Process GeneRIF Predicted zscore
Set type: genes predicted for the term from their co-expression with genes already linked to it

Genes (107):
2mit 5-HT1A 5-HT2B Ace Actbeta Ae2 AGO1 Alk aPKC Appl Atg1 bchs brp bun CadN Cadps CaMKII CASK CHES-1-like chn cmpy Cow cpo csw Dap160
DIP2 dlg1 dnc Dop1R1 Dop1R2 Dys EcR eIF4EHP Eip75B Eip93F elav Eph ewg ey fred futsch Galphao Gfrl Hcs Hs3st-A inaE Itpr jeb jvl lap
Lar Lgr1 Lrrk Mef2 mei-P26 mGluR Nep3 Nf1 Nlg2 Nlg3 norpA Nrx-1 nSyb nwk Oamb Octalpha2R pan par-1 Pcf11 Pde6 pHCl-1 Pka-C1 Pkn Plc21C pre-mod(mdg4)-AD
pum Pur-alpha Rab3 Rbfox1 Rbp rdgB rg RhoGAPp190 rut Schip1 scrib Sema1a Shal shi Sik2 sNPF spen Sxl Syt1 Syt4 Ten-a ths Tob tow toy
unc-104 unc-13 wdb Wdr62 wit wnd wrd
